Gene set: insipidus
Species: Homo sapiens
Database: Harmonizome dataset GeneRIF Biological Term Annotations
Set type: biological term
Association: gene-biological term associations from literature-supported statements describing functions of genes
Measurement: association by literature curation

Genes (7):
ARHGAP4, AVP, GLI2, CISD2, PCSK1, AVPR2, AQP2
